Gene list: adenosine 5'-O-(3-thiotriphosphate)
Species: Homo sapiens
Database: Harmonizome dataset CTD Gene-Chemical Interactions
Link: http://ctdbase.org/detail.go?type=chem&acc=C022571
Set type: chemical
Association: gene-chemical associations by manual literature curation
Measurement: association by literature curation

Genes (9):
CD80 IL10 IL1B IL12B CD86 TRPV1 P2RX7 CXCL8 P2RY11
